cell body rind of adult medulla
Drosophila melanogaster, FlyBase phenotype annotations (phenotypic class, or the anatomical structure affected)

Region of the adult brain cell body rind that overlies the medulla.

Identifier: FBbt:00100205
Synonyms: cortex of medulla; medulla cortex; rME
Parent terms: is a cell body rind region; part of cell body rind of adult optic lobe

Genes whose perturbation gives this phenotype (4):
- sol (small optic lobes): sol<1> PMID:6428950; sol<1> PMID:2499511; sol<1> PMID:16592962
- so (sine oculis): so<unspecified> PMID:6402394; so<unspecified> PMID:6428950; so<1> PMID:15102705
- sws (swiss cheese): sws<1> (adult stage) PMID:26634819
- ey (eyeless): ey<D1Da> PMID:11153010
